# TG(16:0/18:1(9Z)/18:1(9Z))[iso3]

Organism: Homo sapiens
Source: Harmonizome dataset HMDB Metabolites of Enzymes
Set type: metabolite
Association: protein-metabolite associations by manual literature curation
Measurement: association by literature curation

Genes (30):
- APOC2 (apolipoprotein C2)
- CEL (carboxyl ester lipase)
- CES1 (carboxylesterase 1)
- CPT1A (carnitine palmitoyltransferase 1A)
- CPT1B (carnitine palmitoyltransferase 1B)
- CPT2 (carnitine palmitoyltransferase 2)
- DGAT1 (diacylglycerol O-acyltransferase 1)
- DGAT2 (diacylglycerol O-acyltransferase 2)
- GPAT3 (glycerol-3-phosphate acyltransferase 3)
- LIPA (lipase A, lysosomal acid type)
- LIPC (lipase C, hepatic type)
- LIPE (lipase E, hormone sensitive type)
- LIPF (lipase F, gastric type)
- LIPG (lipase G, endothelial type)
- LPL (lipoprotein lipase)
- MGLL (monoglyceride lipase)
- MOGAT1 (monoacylglycerol O-acyltransferase 1)
- MOGAT2 (monoacylglycerol O-acyltransferase 2)
- MOGAT3 (monoacylglycerol O-acyltransferase 3)
- MTTP (microsomal triglyceride transfer protein)
- P4HB (prolyl 4-hydroxylase subunit beta)
- PLB1 (phospholipase B1)
- PLIN4 (perilipin 4)
- PNLIP (pancreatic lipase)
- PNLIPRP1 (pancreatic lipase related protein 1)
- PNLIPRP2 (pancreatic lipase related protein 2 (gene/pseudogene))
- PNLIPRP3 (pancreatic lipase related protein 3)
- PNPLA2 (patatin like domain 2, triacylglycerol lipase)
- PNPLA3 (patatin like domain 3, 1-acylglycerol-3-phosphate O-acyltransferase)
- PNPLA4 (patatin like domain 4, phospholipase and triacylglycerol lipase)

Link: http://www.hmdb.ca/metabolites/HMDB05382
